# regulation of DNA damage checkpoint

Organism: Gallus gallus
Source: Gene Ontology annotations
Aspect: biological process
Evidence codes: IBA biological aspect of ancestor; IEA electronic annotation; ISS sequence or structural similarity

Any process that modulates the frequency, rate or extent of a DNA damage checkpoint.

Genes annotated directly (6):
- WDR76 (WD repeat domain 76): involved in, IBA
- ETAA1 (Ewing tumor associated antigen 1): involved in, IBA
- FEM1B (fem-1 homolog B): involved in, IEA; ISS
- NEK1 (NIMA related kinase 1): involved in, IEA
- RPA2 (replication protein A2): involved in, IEA
- RFWD3 (ring finger and WD repeat domain 3): involved in, IEA

Further genes annotated to more specific terms (1):
- TTI1 (TELO2 interacting protein 1)

Identifier: GO:2000001
Parent terms: is a regulation of cellular response to stress; is a regulation of cell cycle checkpoint
Regulates: regulates DNA damage checkpoint signaling
Child terms with annotated genes: positive regulation of DNA damage checkpoint (1)
